positive regulation of apoptotic cell clearance (GO:2000427)
Caenorhabditis elegans, WormEnrichr library GO Biological Process GeneRIF Predicted zscore

Set type: genes predicted for the term from their co-expression with genes already linked to it

Genes (200):
W06B4.1, ced-2, Y65A5A.2, gfat-1, sumv-1, Y73B3A.1, cye-1, kin-4, chk-1, wdr-5.3, wee-1.3, rga-3, mex-5, ani-1, puf-10, tdc-1, zwl-1, spd-1, pod-1, kca-1, gsox-1, dna-2, ing-3, oma-2, clk-2,
gtbp-1, rnp-8, memi-2, marc-3, K09E3.7, dgtr-1, K11H3.4, T07C4.3, abi-1, rme-2, mrp-4, Y48G1C.8, deps-1, egg-2, tric-1B.2, puf-11, C27C12.3, pold-1, Y57A10A.31, perm-1, puf-6, pup-2, inpp-4B, F54E12.2, meg-1,
C06A1.4, nos-1, lat-1, gfat-2, hcp-1, chin-1, cyk-4, exo-3, npp-14, mre-11, set-14, picc-1, sep-1, ima-1, cyp-31A2, mcm-2, ztf-20, zyg-11, memi-3, F33E11.3, dog-1, hpo-40, haps-1, F31F6.1, puf-5,
daz-1, W05F2.3, wago-1, npp-7, maph-1.2, K12D12.5, rcor-1, puf-3, C50B6.3, unc-71, cdc-48.1, mip-2, orc-4, mei-2, T19B4.5, tbc-20, T24D1.3, elli-1, lotr-1, mex-1, gld-1, W04A8.6, oops-1, samp-1, gldi-5,
cgh-1, lin-36, sgo-1, C27D9.1, gla-3, F13B12.6, C01F1.6, puf-7, F55A11.7, C32D5.10, gtf-2H3, ima-2, tim-1, cey-2, Y56A3A.16, D1044.6, tdpt-1, npp-9, mina-1, nefr-1, R04D3.3, cpg-2, F54D11.3, gras-1, hxk-1,
chl-1, plk-3, F31F6.2, egg-4, bath-40, B0432.8, meg-2, spn-4, hat-1, scc-1, F26F2.7, pqn-59, M106.2, cpg-1, orc-1, F43D2.2, rskn-1, ifet-1, memi-1, hpr-17, cey-3, cdk-2, scc-3, gld-4, C50E3.5,
chs-1, egg-5, nemp-1, T01C3.3, C50F2.2, lin-54, cbd-1, unc-59, F19B10.5, hrde-1, F31F6.3, R10E4.11, apx-1, sel-5, fsn-1, gln-5, ent-5, sup-17, Y41D4B.4, egg-1, gyg-2, num-1, egg-6, glp-1, car-1,
F56C9.6, icp-1, T22D1.5, xnd-1, gld-3, inx-22, zyg-9, acly-2, zipt-7.1, M01F1.8, pig-1, H04D03.2, egg-3, zif-1, parp-1, cpb-3, asfl-1, plk-1, Y43E12A.3, ptc-1, F40F8.11, par-3, acs-13, cpar-1, sqv-5
